# atl

Organism: Homo sapiens
Source: Harmonizome dataset GeneRIF Biological Term Annotations
Set type: biological term
Association: gene-biological term associations from literature-supported statements describing functions of genes
Measurement: association by literature curation

Genes (40):
- ABCB1 (ATP binding cassette subfamily B member 1)
- ABCC1 (ATP binding cassette subfamily C member 1 (ABCC1 blood group))
- ABCC2 (ATP binding cassette subfamily C member 2)
- AHR (aryl hydrocarbon receptor)
- AICDA (activation induced cytidine deaminase)
- ANXA1 (annexin A1)
- ATF3 (activating transcription factor 3)
- BIRC5 (baculoviral IAP repeat containing 5)
- BMP6 (bone morphogenetic protein 6)
- CADM1 (cell adhesion molecule 1)
- CCL5 (C-C motif chemokine ligand 5)
- CCR4 (C-C motif chemokine receptor 4)
- CD70 (CD70 molecule)
- CHUK (component of inhibitor of nuclear factor kappa B kinase complex)
- CTLA4 (cytotoxic T-lymphocyte associated protein 4)
- DPP4 (dipeptidyl peptidase 4)
- ENO2 (enolase 2)
- FAS (Fas cell surface death receptor)
- FCGR2A (Fc gamma receptor IIa)
- FOXP3 (forkhead box P3)
- GPX1 (glutathione peroxidase 1)
- GSS (glutathione synthetase)
- HLA-G (major histocompatibility complex, class I, G)
- IFNL3 (interferon lambda 3)
- IL9 (interleukin 9)
- IL9R (interleukin 9 receptor)
- IRF5 (interferon regulatory factor 5)
- MTOR (mechanistic target of rapamycin kinase)
- MVP (major vault protein)
- NFKB1 (nuclear factor kappa B subunit 1)
- NFKB2 (nuclear factor kappa B subunit 2)
- NFKBIZ (NFKB inhibitor zeta)
- NOTCH1 (notch receptor 1)
- PDCD1 (programmed cell death 1)
- TERT (telomerase reverse transcriptase)
- THBS1 (thrombospondin 1)
- TIAM1 (TIAM Rac1 associated GEF 1)
- TNFRSF8 (TNF receptor superfamily member 8)
- TP53 (tumor protein p53)
- VTN (vitronectin)
